Organism: Homo sapiens
Source: ChEA3 tissue library, osteoblast
Content: genes co-expressed with the factor in samples of this tissue

Co-expressed genes (300):
ZNF84, ZNF251, DMTF1, DCAF5, SPIN3, RNPC3, ZNF577, ZKSCAN8, POGZ, ZNF10, CCNT2, MARCHF6, ZNF224, ZNF418, TTC14, SRSF11, GTF2I, NAPEPLD, GPBP1L1, RNF103, ZNF182, SOS1, ZKSCAN1, NSD3, ZFC3H1,
TTC13, RBM5, CCDC146, DCAF8, FNBP4, MYSM1, RALGAPB, SH3YL1, OGT, TTC17, RCOR3, PRPF39, SAXO4, ITFG1, UBN2, RNF146, PJVK, KIAA0753, FAN1, BCLAF3, MED23, UBXN4, POLI, ACAD11, ZNF655,
PTPRM, FYRD1, CLCC1, PNISR, RP11-295P9.13, ZNF404, TMEM260, FBN1, ZDHHC17, CTD-2623N2.3, RBM33, ZNF449, SUPT7L, EXD2, EIF4G3, ZFP90, NKTR, ZNF181, ZNF334, KIAA0232, ADCY6, TRAPPC11, NFAT5, MIA3, TM9SF2,
ZMAT3, ZFP28, OGA, ZNF12, COLQ, TIA1, ZNF337, HGSNAT, PTPN21, IFT80, GOLM2, RBM39, FEM1B, ZBED5, SS18, ZNF607, PSEN1, ZNF767P, HERC2P2, FHIP1B, N4BP1, DPY19L4, COG3, ZNF112, INTS3,
KLHL27, AF011889.5, MARF1, ZNF615, RNF170, GON4L, ZNF605, USP48, VPS36, CCNL2, TAF1, KIF3A, MON2, ARID4B, KLHDC1, WDR11, CSAD, MRPS31P5, SLC38A2, DCAF17, FKTN, BIVM, APBB3, ZNF134, FAM8A1,
TTBK2, TUBE1, ZFP62, PON2, NBPF12, LHX4, GPX8, ZNF135, LANCL1, AC068279.3, SEL1L, ZNF302, GLT8D1, PPIEL, PCDHB14, ATP6AP2, CREBZF, BMPR2, C6orf89, RNF19A, YTHDF3, WNK1, ATRN, SMARCD3, RP11-419C5.2,
CMTR2, CCPG1, SLC25A36, TBC1D3B, BRAF, RP11-632K20.7, FBXO11, NFE2L2, AC074141.3, SENP6, RP4-800G7.2, GPR107, CRYGS, RNF139, SEC31B, PLGLB1, PREPL, RIMKLB, GOLGA8B, LATS1, NRBP2, ZNF25, WDR26, MMAA, CATSPERE,
ADAMTS10, ZNF862, DDX17, KMT5B, AASDH, PIGG, ZNF354C, RRAGB, FOXJ3, FBXO42, ZNF160, KRIT1, ARID4A, TM9SF3, LPGAT1, TP53INP1, ATP11B, CTSO, GABBR1, RAB2B, ZNF329, ZNF514, CCDC39, TSTD2, ALDH1L2,
TMED10, DOP1A, AHSA2P, OVGP1, SP1, ATF6, ZNF287, ZNF528, BICRAL, ARHGEF37, GLG1, GPR135, HEG1, DAAM1, TRMT13, FSTL1, YTHDC2, PLAGL1, RGL4, TBC1D20, ZNF234, PAN2, ZNF630, CLDN12, BRD10,
ENTPD4, ABCA2, BTAF1, MBTPS1, PDCD6IP, ZBTB1, NCSTN, INPP4A, FAM13B, MSL1, SCAF11, CYP2E1, PRKAR1A, SKIL, SLC25A27, PRMT2, VPS13A, TRIM4, LCA5, TMEM106B, WSB1, VAMP4, GTF2IP1, NPHP3, THBS3,
RP11-49C9.2, IFNAR1, TSSK4, MZF1, TMCC1, RP11-949J7.8, ZBTB11, TRO, ZMYM5, TJP1, PHKB, POMT1, CRIPAK, ZFP2, TRPC1, HCFC2, CD27, IFITM10, DCAF10, EZH1, MASP2, ZNF671, SUDS3, ZNF140, TARBP1,
USP40, IZUMO4, PIAS1, GLS, AKAP11, ADAMTS13, ABCC5, ZNF783, TMEM248, ZNF841, IQSEC1, COL11A2, METTL14, SUN1, WDR27, C2orf66, ATF7, BTRC, HEATR5A, BMS1P1, BPTF, PCMTD2, TMEM168, CCDC80, ZNF211

Transcription factor: ZNF248 (zinc finger protein 248)
